GO term: UDP-glucose 4-epimerase activity
Species: Dictyostelium discoideum
Database: Gene Ontology annotations
Description: Catalysis of the reaction: UDP-glucose = UDP-galactose.
Identifier: GO:0003978
Parent terms: is a racemase and epimerase activity, acting on carbohydrates and derivatives
Aspect: molecular function
Evidence codes: IBA biological aspect of ancestor; IEA electronic annotation

Genes annotated directly (1):
- galE (UDP-glucose 4-epimerase): enables, IEA; IBA
